Short-Rib Thoracic Dysplasia
Homo sapiens, Harmonizome dataset DisGeNET Gene-Disease Associations

Link: https://www.disgenet.org/browser/0/1/0/C3151185
Set type: disease
Association: gene-disease associations curated from genetic association studies
Measurement: genetic association by data aggregation from genome-wide association and other genetic association studies

Genes (16):
- WDR19 (WD repeat domain 19)
- WDR35 (WD repeat domain 35)
- TTC21B (tetratricopeptide repeat domain 21B)
- IFT172 (intraflagellar transport 172)
- KIAA0586 (KIAA0586)
- IFT140 (intraflagellar transport 140)
- IFT43 (intraflagellar transport 43)
- DYNC2I2 (dynein 2 intermediate chain 2)
- IFT81 (intraflagellar transport 81)
- DYNC2I1 (dynein 2 intermediate chain 1)
- DYNC2LI1 (dynein cytoplasmic 2 light intermediate chain 1)
- IFT52 (intraflagellar transport 52)
- INTU (inturned planar cell polarity protein)
- KRTCAP3 (keratinocyte associated protein 3)
- CEP120 (centrosomal protein 120)
- DYNLT2B (dynein light chain Tctex-type 2B)
